Transcription factor: XBP1 (X-box binding protein 1)
Species: Homo sapiens
Database: ChEA3 tissue library, muscle
Content: genes co-expressed with the factor in samples of this tissue

Co-expressed genes (300):
PYCR1, SERP1, HSPA13, TRIM27, SARS1, YARS1, MTHFD1L, ARCN1, KDELR2, TMEM39A, SND1, PEF1, GARS1, CDR2, SESN2, ALDH18A1, PHGDH, ASNS, MTHFD2, SEC24D, STX5, ALG2, TFG, TRIM11, PRRC1,
LRRC59, STT3A, SEC23B, FAF2, ARFIP2, PGM3, ELF4, JOSD1, AEN, BTG3, PCK2, XPOT, GANAB, ARF4, TP53, NUS1, TARS1, UBE2J1, PRELID1, SF3B2, PTPN9, SLC37A3, COPB1, TMED9, RAB5A,
SRSF9, ELOVL5, ACLY, ACBD3, GNB1, SEC61A1, FBXO7, EDEM1, TM9SF2, SLC7A1, SLC35A2, CMTM6, PTBP1, KDELR1, PDIA6, SPATA2L, SLC25A1, CREB3L2, RUSF1, SSR2, SLC1A5, TBL2, TMBIM6, RCC2, CBS,
PPP4C, SSR1, MORF4L2, DEGS1, ADSS2, LPCAT1, RNF145, YWHAZ, ARF1, SEPTIN8, SIGMAR1, PSAT1, SURF4, SLC39A7, MSTO1, MPZL1, AMPD2, RAB32, COPG1, GORASP2, EIF3D, RPN1, TMED2, TNFRSF10B, JADE3,
TLCD3A, DNAL4, YIPF2, MAGED1, TMED10, ARF3, SRP72, GMPPA, TGIF1, COPA, PACC1, SEC24A, FBXW9, PDIA3, SLC71A1, MAGED4B, ADM2, GLT8D1, DPM2, ERP29, NXT1, TXNDC12, SQLE, RAB31, UBE2Z,
MTA2, SERPINH1, TMEM263, IMPDH1, HMGN1, TMEM214, XPO6, MTCH1, PDIA4, EIF4EBP1, YDJC, DDOST, APEX2, FKBP10, SEC31A, CDR2L, SS18, TCEA1, TMEM183A, HM13, KIF7, TBC1D10A, RPP25, SEC63, RCE1,
PPIB, VAV2, ARFGAP1, RRBP1, MYDGF, KIAA0753, RIC8A, NRAS, MINPP1, MANF, ERF, TES, TLCD1, MARS1, GDI1, SHISA5, SFXN1, RGS19, SNRPB, CTBP2, TRIB3, CHSY1, ERP44, ZBTB9, NSDHL,
KCNK1, NANS, GOLT1B, STK24, RNF40, HYOU1, CARS1, IARS1, SH3GL1, MEN1, KLF16, PITPNB, SV2A, PRDX4, UNC119, POFUT2, STXBP2, PXDC1, SENP3, PPP1R18, HMGXB4, EXT1, NT5C3B, RPN2, XPNPEP1,
NMRAL1, BAX, CLPTM1L, CNOT8, RBBP8, RAB39B, TM9SF3, YWHAH, ARF6, C17orf107, RPLP0, RBM15B, PDCD6IP, IFNGR2, NT5DC2, TMEM165, TMEM248, AARS1, RAP1B, SLC31A1, KCTD15, LRRC42, SLC39A1, YWHAB, IP6K1,
SLC71A2, ANKS6, SLBP, CERS2, SLC6A9, BET1L, ARPC5, CDC23, KDELR3, ZDHHC9, SRC, GTPBP2, CSNK1E, MTPN, NAT14, SMARCB1, PABPC1, CLTA, YIPF5, PPP1R8, GFPT1, SLC52A2, NLE1, MYO9B, PRPS2,
TULP3, DNAJC1, CDC42EP1, ATP1B3, RAB34, CD276, ACTG1, RAB1A, PES1, PGRMC1, MTMR2, DVL2, SHMT2, TUBB, ARFGAP3, ADAR, TMEM9, SLC25A6, P3H1, RPL18, TRAF3, AP2M1, TM9SF4, GPR180, NIPSNAP1,
YTHDF2, AK8, RDH11, FADS2, MARVELD1, GTF2E2, KIF3C, SOWAHC, KYAT3, SRPRB, ANP32B, TSEN34, PAWR, PI4K2A, UNC45A, CLIC1, KLHL9, RTN3, NRSN2, TMED7, TMEM87B, FGD1, CAPZA1, HNRNPAB, PUSL1
